# increased cortical ventricular zone cell density

Organism: Mus musculus
Source: Mouse Genome Informatics, Mammalian Phenotype annotations of single-gene genotypes

increase in the density of cells in the cortical ventricular zone

Genes whose perturbation gives this phenotype (1):
- Smarca1 (SNF2 related chromatin remodeling ATPase 1): Smarca1<tm1.1Pick>/Smarca1<tm1.1Pick> PMID:22516202; Smarca1<tm1.1Pick>/Y PMID:22516202

Identifier: MP:0014560
Synonyms: increased VZ cell density
Parent terms: is a abnormal cortical ventricular zone cell density
